# retinal dystrophy with leukodystrophy

Organism: Mus musculus
Source: Rat Genome Database disease ontology annotations
Evidence codes: IAGP association of genotype and phenotype; ISO sequence orthology

A peroxisomal disease that is characterized by a peroxisomal enzyme deficiency caused by impaired very long chain fatty acid (VLCFA) metabolism and that has material basis in homozygous mutation in the ACBD5 gene on chromosome 10p12.

Genes annotated directly (1):
- Acbd5 (acyl-Coenzyme A binding domain containing 5): IAGP from MouseDO; ISO from OMIM; ISO from ClinVar PMID:25741868

Identifier: DOID:0080946
Synonyms: ACBD5 deficiency; RDLKD
Parent terms: is a autosomal recessive disease; is a leukodystrophy; is a retinal disease; is a peroxisomal disease
